# Schmorl'S Nodes

Organism: Homo sapiens
Source: Harmonizome dataset DisGeNET Gene-Disease Associations
Set type: disease
Association: gene-disease associations curated from genetic association studies
Measurement: genetic association by data aggregation from genome-wide association and other genetic association studies

Genes (10):
VDR, COL2A1, MMP20, ADAMTS5, DCT, CALM1, IGF1R, CILP, COL9A1, RANBP2

Link: https://www.disgenet.org/browser/0/1/0/C0410632
